Organism: Homo sapiens
Source: Enrichr library Rummagene transcription factors
Set type: gene sets mined from supplementary tables of open-access papers
Resource: https://rummagene.com/

Genes (118):
ADIPOQ, AIP, AKT2, ANKRD17, ANTXR2, APAF1, APOE, ARHGAP5, BICC1, CAPN1, CHD5, CLDN1, CSH1, CSH2, CSHL1, DAB2IP, DDIT3, DIO1, DIO3, DLG4, DMP1, DNAJB6, EFEMP1, ESRRA, ESRRG,
FKBP5, FMR1, FOLR1, FOXA1, FZD8, GFAP, GH1, GH2, GIP, GLIPR2, GLUD1, GLUD2, GPAT3, HNRNPAB, HOXA1, HOXA4, ID4, IL22RA1, INHBA, INSIG1, KLF15, LAMC1, LAX1, LOXL2, LRP2,
LRRC32, LRRC8C, MED16, MEDAG, MMP3, MRAS, MRPS18B, MTUS1, MUC4, MYLIP, NAA10, NFATC1, NFATC2, NFYB, NPC1, NR1D2, ONECUT1, OTUB1, OVOL1, PARP2, PAX4, PDK1, PGK1, PHB2, PLA2G10,
PNPLA1, POR, PPID, PPM1B, PRKCA, PRL, PROKR1, PRRX1, PTP4A1, PYY, PYY3, QRFP, RAB11FIP1, RARA, RARG, RC3H1, RETN, RNF187, RRAD, RXRG, SAMSN1, SAT1, SDCBP, SELENOS, SGCB,
SLC30A7, SLCO1C1, SOCS6, SPRED2, SRC, SRD5A2, SRGN, SSTR2, STAT1, TAF1C, TNFAIP2, UCP1, UCP2, USP4, VAV3, YWHAG, ZDHHC2, ZNF148

Set: PMC9378837-Table 3.xlsx-Venn Diagram Upstream Regulat-180 Elements Included Exclusively In ESR1 Upstream ESR1
Study: PMC9378837
